PMC8242355-fgene-12-691947.nxml--Nucleotide Excision Repair NER 1 NR1H2
Homo sapiens, Enrichr library Rummagene transcription factors

Study: PMC8242355
Set type: gene sets mined from supplementary tables of open-access papers
Resource: https://rummagene.com/

Genes (10):
- DDB1 (damage specific DNA binding protein 1)
- GTF2H3 (general transcription factor IIH subunit 3)
- GTF2H4 (general transcription factor IIH subunit 4)
- RAD23A (RAD23 nucleotide excision repair protein A)
- RAD23B (RAD23 nucleotide excision repair protein B)
- RPA1 (replication protein A1)
- RPA2 (replication protein A2)
- RPA3 (replication protein A3)
- XPA (XPA, DNA damage recognition and repair factor)
- XPC (XPC complex subunit, DNA damage recognition and repair factor)
